Organism: Xenopus tropicalis
Source: Gene Ontology annotations
Aspect: biological process
Evidence codes: IBA biological aspect of ancestor

Genes annotated directly: involved in, IBA (4):
arr3, arrb1, arrb2, sag

GO term: G protein-coupled receptor internalization
The process that results in the uptake of a G protein-coupled receptor into an endocytic vesicle.
Identifier: GO:0002031
Synonyms: G-protein coupled receptor internalization
Parent terms: is a receptor internalization; part of desensitization of G protein-coupled receptor signaling pathway
